Disease: arterial calcification of infancy
Species: Rattus norvegicus
Database: Alliance of Genome Resources disease annotations
Description: A vascular disease that is characterized by generalized calcification of the arterial internal elastic lamina, leading to rupture of the lamina and occlusive changes in the tunica intima with stenosis and decreased elasticity of the vessel wall.
Identifier: DOID:0050644
Synonyms: GACI; generalized arterial calcification in infancy; generalized arterial calcification, of infancy; idiopathic infantile arterial calcification; IIAC; infantile arteriosclerosis
Parent terms: is a artery disease; is a Vascular Calcification
Evidence codes: IEA electronic annotation

Associated genes (2):
- Abcc6 (ATP binding cassette subfamily C member 6): implicated via orthology, IEA based on ABCC6 (Hsa)
- Enpp1 (ectonucleotide pyrophosphatase/phosphodiesterase 1): implicated via orthology, IEA based on ENPP1 (Hsa), Enpp1 (Mmu), enpp1 (Dre)
